Organism: Rattus norvegicus
Source: Gene Ontology annotations
Aspect: biological process
Evidence codes: IEA electronic annotation; ISO sequence orthology

Genes annotated directly (2):
- Myocd (myocardin): acts upstream of or within, ISO
- Kif26a (kinesin family member 26A): involved in, IEA; ISO

GO term: regulation of cell growth by extracellular stimulus
Any process in which external signals modulate the frequency, rate or extent of cell growth, the irreversible increase in size of a cell over time.
Identifier: GO:0001560
Synonyms: interpretation of external signals that regulate cell growth; regulation of cell growth by detection of exogenous stimulus; regulation of cell growth by sensing of exogenous stimulus; regulation of growth by exogenous signal; regulation of growth by exogenous stimuli; regulation of growth by exogenous stimulus
Parent terms: is a regulation of cell growth; part of cellular response to stimulus
